GO term: ascospore wall
Species: Candida dubliniensis CD36
Database: Gene Ontology annotations
Description: The specialized cell wall of the ascospore (spore), which is the product of meiotic division. Examples of this component are found in Fungi.
Identifier: GO:0005619
Parent terms: is a fungal-type cell wall; is a spore wall
Child terms with annotated genes: inner layer of spore wall (1)
Aspect: cellular component
Evidence codes: IEA electronic annotation

Genes annotated directly (1):
- CD36_12330 (uncharacterized protein): located in, IEA

Further genes annotated to more specific terms (1):
ROM2
